Organism: Caenorhabditis elegans
Source: Gene Ontology annotations
Aspect: biological process
Evidence codes: IBA biological aspect of ancestor

Genes annotated directly (2):
- alh-7 (Succinate-semialdehyde dehydrogenase, mitochondrial): involved in, IBA
- gta-1 (putative 4-aminobutyrate aminotransferase, mitochondrial): involved in, IBA

GO term: GABA catabolic process
The chemical reactions and pathways resulting in the breakdown of gamma-aminobutyric acid (GABA).
Identifier: GO:0009450
Synonyms: 4-aminobutanoate catabolic process; 4-aminobutanoate catabolism; 4-aminobutyrate catabolic process; 4-aminobutyrate catabolism; GABA catabolism; gamma-aminobutyric acid breakdown
Parent terms: is a amino acid catabolic process; is a non-proteinogenic amino acid catabolic process
